Gene set: MRPL12
Species: Homo sapiens
Database: Enrichr library BioPlex 2017
Set type: proteins that physically interact with the named protein or belong to its complex
Resource: http://bioplex.hms.harvard.edu/

Genes (98):
MRPL38, SEPTIN3, NME6, SH3KBP1, FOXP4, THOC7, MRPL16, MRPL35, NIPSNAP3A, MRPS30, SLC25A10, MTG1, YARS2, MRPL20, SEPTIN7, MRPL57, MRPL53, MRPL30, MRPL45, MTG2, MRPL55, TSFM, RDX, GTPBP8, TFB1M,
MSN, MTIF2, CEP131, OXNAD1, RAB11FIP5, THOC2, MCUB, PNPT1, RPUSD4, MRPL47, GTPBP6, SDR39U1, MRPL15, CD2AP, GFM1, SEPTIN2, FASTKD4, GIGYF2, MRPL44, MRPL17, MRPL58, SEPTIN6, SEPTIN11, GADD45GIP1, MRPL39,
GFM2, MRPL33, MRPL27, MRPL42, SEPTIN5, MRPL4, MRPL10, POLRMT, MRPL48, TRMT2B, GATB, MALSU1, MRPL52, C1orf122, SEPTIN8, ACSF2, MRPL19, HARS2, MRPL49, MRPL3, MRPL13, MRM2, MRPL22, MRPL40, MRM1,
EZR, MRPL51, FASTKD2, THOC5, SEPTIN10, DARS2, PTPMT1, MTERF2, BCKDK, THOC1, MRPL32, MRPL41, CPAP, CLPP, MRPL50, PUS1, SEPTIN9, MTFR1L, FOXP2, CORO1A, PRORP, MTERF4, MRPL28
